# Hexaflumuron

Organism: Homo sapiens
Source: DSigDB
Evidence: PubChem bioassay activity

Targets (1):
- AHR (aryl hydrocarbon receptor): AhR Potency (uM) 0.0863492 uM; Potency 0.1369 uM
